Organism: Homo sapiens
Source: Enrichr library Orphanet Augmented 2021
Set type: genes associated with a disease
Resource: http://www.orphadata.org/

Genes (101):
LGI2 RRAGD EPB41L3 GRID2 SORBS1 IGSF21 HFM1 ANK2 LRRTM1 CNTN1 ELAVL4 EPHA7 RBFOX1 CNTFR AQP4 ASXL3 CTNND2 ASTN1 PARM1 GABRB3 PTPN5 SLC6A1 ADCYAP1R1 LRRTM3 ADGRB3
DUSP26 PPP1R9A SERTM1 CACNA1B PCDH17 SLC35F1 UBE2QL1 PHYHIPL PAK5 SORCS1 REEP1 MEGF10 LRRC3B HMGCLL1 FXYD6 PCDH20 NCAM1 ATP1B2 MAPK4 CNTN4 ANO5 THSD7A ADGRL3 CBLN1 CTTNBP2
UNC5D PTPRD P2RY1 RGS7BP SNAP91 ATP2B2 GRM8 ACTN2 SYN2 CLVS2 GATM RAB3C TRDN SYT9 GABRB2 ZNF536 SYT6 CSRNP3 CXXC4 LRCH2 KRT222 WIPF3 NELL1 NRXN1 KCNT2
ERC2 CADM2 CTNNA3 PREX2 ABCC8 ATRNL1 KIF1B SYT13 PROX1 ST6GALNAC3 NOVA1 GUCY1A2 TSPAN7 CECR2 PPP1R1A LINGO1 ST8SIA3 ATP1A2 WSCD1 ADCY1 TMEM179 DTNA ZNF423 RXRG KIF1A
NOL4

Gene list: Anoctamin-5-related  limb-girdle muscular dystrophy R12 ORPHA:206549
